Gene set: LINC02545
Species: Homo sapiens
Database: Enrichr library lncHUB lncRNA Co-Expression
Set type: genes whose expression correlates most with the named gene across public RNA-seq samples
Resource: https://amp.pharm.mssm.edu/lnchub/

Genes (100):
CCDC42, CDH6, SF3B6, MRPS18A, CDR2L, TSACC, RAI2, AGBL5, NDUFB9, HOXD3, RPGR, ZNRF4, NCBP2AS2, PTGS1, LSM8, PPDPF, PYDC2, KLK6, GK2, ZNF467, LIMS4, METTL27, NAB1, INS-IGF2, HMGB4,
IGF2BP2, LEMD1, CEBPZOS, PRM1, PRM2, P3R3URF, MRPL38, TATDN1, HOXD1, CTCFL, SLC25A38, RBM38, PDCL2, DPEP3, MRPL2, ACTL7A, UBQLN3, PRR23C, H2AB3, KLHL14, PYY, ARID3C, RPS27A, H2AB1, POM121L2,
RPL38, B3GALNT1, TNP2, NPAS2, HOXD4, CLDN3, CT45A3, POM121L12, ALG3, BOD1L2, IGFBP2, FIGNL2, SIX3, C10orf62, CLDN16, SAP25, DOK5, ACTL7B, ZNF503, DNPH1, LYPD6B, SCP2D1, PFN4, CHCHD5, CLDN6,
MIF, OBP2A, HTR3C, IQCF3, NICOL1, H2AB2, IER5L, SPRY2, DIPK1B, OR1J4, COX5B, DPY30, C10orf53, KRABD1, ASTL, SAMD10, ZCCHC3, LIMS3, H2AX, ACSBG2, RSPH9, ANKRD7, MUC16, BLACAT1, KLK7
